Disease: Atrial Septal Defect, Secundum Type
Species: Mus musculus
Database: Rat Genome Database disease ontology annotations
Identifier: DOID:9001891
Parent terms: is a atrial heart septal defect
Evidence codes: IMP mutant phenotype

Genes annotated directly (1):
- Sos1 (SOS Ras/Rac guanine nucleotide exchange factor 1): IMP PMID:21041952
